Tumor-infiltrating lymphocyte(TIL), Bladder, Bladder Cancer
Homo sapiens, CellMarker 2.0

Papers: Adaptive Immune Resistance to Intravesical BCG in Non-Muscle Invasive Bladder Cancer: Implications for Prospective BCG-Unresponsive Trials. Clinical cancer research : an official journal of the American Association for 2019 (PMID 31712383)
Tissue: Bladder
Condition: Bladder Cancer

Marker genes (4):
- FOXP3 (forkhead box P3): experiment (PMID 31712383)
- CD4 (CD4 molecule): experiment (PMID 31712383)
- CD8A (CD8 subunit alpha): reported as CD8; experiment (PMID 31712383)
- CD3: experiment (PMID 31712383)
